Organism: Sus scrofa
Source: Gene Ontology annotations
Aspect: molecular function
Evidence codes: IBA biological aspect of ancestor; IEA electronic annotation

Genes annotated directly (4):
- PSMC2 (proteasome 26S subunit, ATPase 2): enables, IBA; IEA
- PSMC3 (proteasome 26S subunit, ATPase 3): enables, IBA
- PSMC1 (proteasome 26S subunit, ATPase 1): enables, IBA
- PSMC4 (proteasome 26S subunit, ATPase 4): enables, IBA

GO term: proteasome-activating activity
Catalysis of the reaction: ATP + H2O = ADP + phosphate, which promotes unfolding of protein substrates, and channel opening of the core proteasome.
Identifier: GO:0036402
Synonyms: ATPase involved in positive regulation of proteasomal protein catabolic process; proteasomal ATPase activity; proteasome-activating ATPase activity
Parent terms: is a polypeptide conformation or assembly isomerase activity; is a ATP-dependent activity
